Organism: Drosophila melanogaster
Source: Gene Ontology annotations
Aspect: cellular component
Evidence codes: IEA electronic annotation

Genes annotated directly (2):
- mus302 (mutagen-sensitive 302): located in, IEA
- nbs (nbs): located in, IEA

GO term: PML body
A class of nuclear body; they react against SP100 auto-antibodies (PML, promyelocytic leukemia); cells typically contain 10-30 PML bodies per nucleus; alterations in the localization of PML bodies occurs after viral infection.
Identifier: GO:0016605
Synonyms: ND10; PML NB; PML nuclear body
Parent terms: is a nuclear body
